GO term: trans-Golgi network membrane organization
Species: Mus musculus
Database: Gene Ontology annotations
Description: A process which results in the assembly, arrangement of constituent parts, or disassembly of a trans-Golgi network membrane.
Identifier: GO:0098629
Parent terms: is a membrane organization
Aspect: biological process
Evidence codes: IEA electronic annotation; ISO sequence orthology; ISS sequence or structural similarity

Genes annotated directly (2):
- Atp2c1 (ATPase, Ca++-sequestering): involved in, ISS; IEA; ISO
- Azin2 (antizyme inhibitor 2): involved in, ISS; IEA; ISO
